terrequinone A biosynthetic process
Aspergillus nidulans FGSC A4, Gene Ontology annotations

The chemical reactions and pathways resulting in the formation of terrequinone A.

Identifier: GO:1900796
Synonyms: terrequinone A anabolism; terrequinone A biosynthesis; terrequinone A formation; terrequinone A synthesis
Parent terms: is a alkaloid biosynthetic process; is a olefinic compound biosynthetic process; is a quinone biosynthetic process
Aspect: biological process
Evidence codes: IDA direct assay; IEP expression pattern; IMP mutant phenotype

Genes annotated directly (5):
- tdiA: involved in, IDA PMID:17704773 | acts upstream of or within, IMP PMID:17704773
- tdiB: acts upstream of or within, IDA PMID:17704773; IMP PMID:17704773 | involved in, IDA PMID:18029206
- tdiC: involved in, IEP PMID:17291795; IMP PMID:17704773
- tdiD: involved in, IDA PMID:17704773; IMP PMID:17704773
- tdiE: involved in, IMP PMID:17291795; IMP PMID:17704773
